# 1-acylglycerophosphoserine O-acyltransferase activity (GO:0106263)

Organism: Mus musculus
Source: miEAA, GO Annotations indirect mature

microRNAs (6):
- mmu-miR-10a-5p
- mmu-miR-10b-5p
- mmu-miR-124-3p
- mmu-miR-126a-5p
- mmu-miR-181a-5p
- mmu-miR-875-3p
